Organism: Homo sapiens
Source: Gene Ontology annotations
Aspect: biological process
Evidence codes: IBA biological aspect of ancestor; IDA direct assay; IEA electronic annotation; IMP mutant phenotype

Genes annotated directly (2):
- TUT1 (terminal uridylyl transferase 1, U6 snRNA-specific): involved in, IDA PMID:28589955
- USB1 (U6 snRNA biogenesis phosphodiesterase 1): involved in, IMP PMID:22899009; IMP PMID:23022480; IDA PMID:23190533; IMP PMID:26213367; 2 more

GO term: U6 snRNA 3'-end processing
Any process involved in forming the mature 3' end of a U6 snRNA molecule.
Identifier: GO:0034477
Synonyms: U6 snRNA 3' end processing
Parent terms: is a snRNA 3'-end processing
